# LHX6 (LIM homeobox 6)

Organism: Homo sapiens
Source: ChEA3 tissue library, muscle
Content: genes co-expressed with the factor in samples of this tissue

Co-expressed genes (300):
RPIA, ESAM, WSCD1, GPIHBP1, SH2D3C, HSPA12B, CLEC2L, FAM217B, OXA1L, COBL, CD300LG, TMEM273, VGLL2, CCL14, GIMAP6, TCF15, SOX18, ARHGEF15, CLEC14A, KANK3, DMTN, MFNG, SYPL2, STK25, AVPR2,
COX4I2, MAP2K7, GIMAP7, MAMSTR, CARM1, TMEM143, HADH, ENSA, GIMAP1, SPNS2, NDUFB9, MAP6D1, SEMA3G, SHMT1, CA4, VAPB, BCL6B, CACNG1, IMPA2, ASB12, DHPS, TAF4, DYNLL2, TUBA4A, MAOB,
AMIGO1, ECH1, RNASE1, LBX1, GOT2, GIMAP4, TM6SF1, SCN4B, MDH2, TRAP1, SH2B2, KLF14, ACADS, FOXO4, TBX1, QDPR, MEOX1, TTYH2, LRRC20, LSM14B, FXYD1, CBFA2T3, GIMAP8, ZC3HC1, SCN1B,
MACROD1, CTDNEP1, CCDC97, PHYH, EIF2B5, DENND4B, TMEM201, UBQLN4, LDHD, CACNG6, TNNC2, COX6A2, IMMT, ICAM2, UBAC1, DBNDD2, EIF3J, RSAD1, GAMT, SLC24A3, CRAT, ADSS1, METAP1D, FBP2, ROBO4,
CDH5, RGMA, CS, S100A1, TMEM52, UCKL1, COQ9, ANK1, WDR62, ACHE, ILRUN, HIGD1B, CLYBL, EEF1A2, DIPK2B, TMEM38A, PABPC4, TMEM233, GPD1, HIF1AN, ATPAF1, SEMA6C, MRPL38, LMO1, HJV,
RAMP3, ST3GAL3, PLPBP, TMOD4, TECR, ZNF784, IFRD2, CMBL, SLC25A11, YWHAG, PRKACA, RTN2, CKMT2, STK40, PPM1J, SMDT1, HOXA10, OSBPL1A, PEX5, RNF157, CBX7, SGCA, AKAP1, PROB1, COPS3,
MRPS18B, HOXC10, ALDH5A1, FUZ, DUSP13B, RPUSD4, DBNDD1, TMEM11, FITM1, GRK2, CNNM4, KCNA7, COA7, CYYR1, TSPAN7, ST6GALNAC2, STAC3, SAMM50, ARX, COQ10A, DNAJA3, KLHL38, TNNI2, PPP1R1A, CNKSR1,
CENPV, ECSIT, EIF4E3, FHL3, VDAC3, CYC1, FBRSL1, PIP4K2B, SOX7, NEURL1, NDUFS2, PREP, IPO13, MRPS24, UBL4A, TDRD10, CARNS1, FHOD1, TM4SF18, DUSP29, PTGDR2, UBE2D4, DNAJB6, DYRK1B, C19orf47,
AIMP2, MYOZ3, DLL4, SNRNP25, NKAIN1, LRRC14B, PLPP7, C6orf136, DNAAF5, PGAM2, MYADML2, ASB10, USF2, COQ3, MLXIPL, SLC2A4RG, TCEA3, RAB12, ACADM, DUSP26, BTNL9, ACADVL, KEAP1, RPL3L, RASIP1,
DHRS11, MYOZ1, NIPSNAP3B, SDHC, SIRT3, USP21, NDUFB10, MECR, FAM78B, SLC35A4, PPP3CB, NDUFS3, CACNB1, ENDOG, PDK2, PTGES3L, SLN, PLAAT1, CCDC28B, SHISA4, NUDT8, TNNT3, FEM1A, ANKRD23, ENO3,
ARAF, CLUH, CCDC69, SBK1, USP2, BLCAP, RASD2, CD34, RPP25L, VPS4A, MLX, C22orf39, DHRS7C, STBD1, MAF1, PDCD2L, SLC37A4, RMND5B, KCNJ12, BAG1, GPT, HIRIP3, HOXC9, BTBD6, ANKRD46,
SEMA4D, SIX1, NDUFV1, BCL7B, NMNAT3, LTAP1, FATE1, RXRA, CHCHD3, CUTC, TCAP, PCDH12, ESRRA, PITX3, DEXI, E2F6, CPT1B, CD1C, HYAL1, PERM1, FAM50B, SRPK3, FASTK, TRIM7, STIM1
